Kinase: NEK9 (NIMA related kinase 9)
Organism: Homo sapiens
Source: KEA3, PhosphoSitePlus 2021 library
Content: substrates from PhosphoSitePlus

Substrates (5):
- MAP1LC3B (microtubule associated protein 1 light chain 3 beta)
- NEDD1 (NEDD1 gamma-tubulin ring complex targeting factor)
- NEK6 (NIMA related kinase 6)
- NEK7 (NIMA related kinase 7)
- NEK9 (NIMA related kinase 9)
